Organism: Schizosaccharomyces pombe
Source: PomBase single-locus phenotype annotations

Genes whose perturbation gives this phenotype (1):
- bgs1 (primary septum and spore wall linear 1,3-beta-glucan synthase catalytic subunit Bgs1): bgs1delta (deletion, microscopy) PMID:10545452

Phenotype: swollen elongated multinucleate aseptate vegetative cell with more than four nuclei
A cell morphology phenotype in which a vegetative cell is swollen, elongated, has no septum, and contains more than four nucleus. In a swollen cell, both length and diameter may be greater than normal, although the cell is only considered elongated if the length:diameter ratio is also greater than normal.
Identifier: FYPO:0008044
Parent terms: is a swollen elongated multinucleate aseptate vegetative cell; is a elongated vegetative cell with more than four nuclei
